Organism: Rattus norvegicus
Source: Alliance of Genome Resources disease annotations
Evidence codes: IEA electronic annotation

Associated genes (1):
- Nsdhl (NAD(P) dependent 3-beta-hydroxysteroid dehydrogenase NSDHL): implicated via orthology, IEA based on NSDHL (Hsa)

Disease: CK syndrome
A lipid metabolism disorder characterized by increased methylsterol levels in cells and cerebrospinal fluid, mild to severe cognitive impairment, seizures, microcephaly, cerebral cortical malformations, dysmorphic facial features, and thin body habitus that has material basis in hemizygous mutation in the NSDHL gene on chromosome Xq28.
Identifier: DOID:0111898
Synonyms: X-linked intellectual disability-microcephaly-cortical malformation-thin habitus syndrome; X-linked mental retardation with thin body habitus and cortical malformation
Parent terms: is a X-linked recessive disease; is a complex cortical dysplasia with other brain malformations; is a microcephaly; is a syndrome; is a lipid metabolism disorder; is a Thinness; is a X-Linked Intellectual Developmental Disorders
